Organism: Homo sapiens
Source: Enrichr library BioPlex 2017
Set type: proteins that physically interact with the named protein or belong to its complex
Resource: http://bioplex.hms.harvard.edu/

Genes (30):
- AGTR1 (angiotensin II receptor type 1)
- APLNR (apelin receptor)
- ATP2B2 (ATPase plasma membrane Ca2+ transporting 2)
- BSG (basigin (Ok blood group))
- C3AR1 (complement C3a receptor 1)
- CYP2B6 (cytochrome P450 family 2 subfamily B member 6)
- DLK1 (delta like non-canonical Notch ligand 1)
- EDA2R (ectodysplasin A2 receptor)
- FAM174A (family with sequence similarity 174 member A)
- FPR2 (formyl peptide receptor 2)
- GPC1 (glypican 1)
- HSD17B6 (hydroxysteroid 17-beta dehydrogenase 6)
- HTR3A (5-hydroxytryptamine receptor 3A)
- IPPK (inositol-pentakisphosphate 2-kinase)
- KCNA5 (potassium voltage-gated channel subfamily A member 5)
- LGALS3 (galectin 3)
- LGALS8 (galectin 8)
- LGALS9 (galectin 9)
- LGALS9C (galectin 9C)
- LILRB4 (leukocyte immunoglobulin like receptor B4)
- LPAR1 (lysophosphatidic acid receptor 1)
- LYPD3 (LY6/PLAUR domain containing 3)
- NMUR2 (neuromedin U receptor 2)
- PCDHGB1 (protocadherin gamma subfamily B, 1)
- PTGER3 (prostaglandin E receptor 3)
- RXYLT1 (ribitol xylosyltransferase 1)
- SLC39A4 (solute carrier family 39 member 4)
- TAS2R7 (taste 2 receptor member 7)
- VAC14 (VAC14 component of PIKFYVE complex)
- WBP1 (WW domain binding protein 1)

Gene list: ATP2B4
